Gene list: integrin binding
Species: Homo sapiens
Database: Harmonizome dataset GO Molecular Function Annotations 2015
Description: Interacting selectively and non-covalently with an integrin. (Gene Ontology, GO_0005178)
Link: http://amigo.geneontology.org/amigo/term/GO:0005178
Set type: molecular function

Genes (104):
ACTN1, ACTN2, ACTN3, ACTN4, ADAM10, ADAM11, ADAM15, ADAM17, ADAM2, ADAM22, ADAM23, ADAM9, ADAMTS13, ADAMTS5, ADAMTS8, ANGPTL3, ANXA7, CALR, CCN1, CCN2, CCN3, CCN4, CCN5, CCN6, CD151,
CD226, CD9, CIB2, COL16A1, COL3A1, COL4A3, COL5A1, CXADR, DAB2, DMP1, DST, ECM2, EDIL3, EGFL6, EGFR, EMP2, ERBIN, ESM1, FAP, FBLN5, FCER2, FERMT3, FN1, GFAP, GPNMB,
GSK3B, ICAM1, ICAM2, ICAM3, ICAM4, ICAM5, IGF1, ILK, ITGA2, ITGA3, ITGA5, ITGA6, ITGA7, ITGB1, ITGB1BP1, ITGB1BP2, ITGB5, ITGB6, JAM3, JAML, KDR, L1CAM, LAMA5, LAMB1, LAMB2,
LTBP4, LYN, MADCAM1, MFGE8, MMP14, NISCH, NPNT, PLPP3, PTPN2, PXN, S1PR2, S1PR3, SEMA7A, SFRP2, SRC, SYK, TGFBI, THBS1, THBS4, THY1, TIMP2, TLN1, TNN, TNXB, TSPAN4,
UTRN, VCAM1, VTN, VWF
